Organism: Homo sapiens
Source: Enrichr library Elsevier Pathway Collection
Set type: genes taking part in a curated pathway
Resource: http://www.transgene.ru/disease-pathways/

Genes (121):
PTGER1 MIR17 PDPK1 DAPK1 CCND1 IFNGR2 RAF1 TGFB1 RALGDS PTGER4 GRB2 FN1 MMP9 CTNNB1 PTEN PPARG IL6ST SOS1 BAX SOX9 TGFA PTGS2 MMP2 MIR125A MSH2
MIR155 NOS2 APC BRAF MMP7 CASP7 CFLAR IL6 MAPK1 LEF1 BIRC5 DVL2 CXCL8 NFKBIA MIR34A ETS1 CSNK1E CTNNA2 GNAQ CDKN1A PGF PAK1 HGF STAT1 VEGFC
MIR126 APPL1 CTNNA1 CASP9 CASP6 IL6R CDKN2A MYC CEBPA SMAD3 BCL2 EGFR PTK2 RB1 VEGFD AXIN2 TGFB3 IGF2 GNAS MSH6 PDCD4 MIR20A EGF MIRLET7C IGF1
FRAT1 ITPR1 MLH1 PPARD IFNG DVL1 MET MIR21 MIR15A TGFB2 CDH1 MAPK3 IFNGR1 CDX2 MIR29A JAK2 GSK3B CASP3 MAP2K2 NTN1 SMAD2 STAT3 MIR195 AKT1 SHC1
JAK1 MSH3 HIF1A TCF4 VEGFA TP53 TGFBR2 HSP90AA1 MDM2 ERBB2 AXIN1 SMAD4 TGFBR1 MIR16-1 IGF1R POLH CASP10 SRC BCL2L1 FHL2 APAF1

Set: Metastatic Colorectal Cancer
